Mesenchymal cell, Mammary gland, Breast Cancer
Homo sapiens, CellMarker 2.0

Cell Ontology: CL:0008019
Papers: CRYβB2 enhances tumorigenesis through upregulation of nucleolin in triple negative breast cancer. Oncogene 2021 (PMID 34341513)
Tissue: Mammary gland
Condition: Breast Cancer

Marker genes (3):
- Vimentin: experiment (PMID 34341513)
- SNAI1 (snail family transcriptional repressor 1): experiment (PMID 34341513)
- Zeb-1: experiment (PMID 34341513)
